Organism: Homo sapiens
Source: ChEA3 tissue library, urinary
Content: genes co-expressed with the factor in samples of this tissue

Co-expressed genes (300):
RP1-101G11.2, CTD-2026G22.1, NDEL1, RP11-548K23.11, RPL10L, RP11-109P14.8, ZMYND15, RP11-307I14.2, ZFP91-CNTF, GNAI2P1, AF131215.1, RP11-388B24.4, RP11-39C10.1, RPS15AP25, RPSAP31, AC136616.1, RPL18P13, RP11-215P8.1, RP4-803A2.1, RP3-486I3.4, RP3-406A7.1, RPS8P3, RP11-296A18.5, FRG1, RP11-389O22.4,
TRIM34, RPSAP28, CAP1P2, RP11-416L21.2, ALDOAP1, RPS4XP21, CTC-512J14.7, ACTBP11, RP11-204K16.1, RP11-543E8.2, EEF1A1P10, CLIC1P1, ACTR3P3, AC108039.1, RP11-32B5.1, RPS4XP17, ATP5MC2P1, RPL29P24, RP11-28P17.3, RPS4XP6, AC068137.13, AC017079.3, CTD-2061E19.1, PTP4A1P2, RPS16P9,
BTF3P7, EEF1B2P2, AC104076.2, AC114755.4, RPS23P7, RP11-567G24.1, LGMNP1, PGK1P2, CTC-398G3.2, RP11-538P18.1, RP11-615I2.3, RPS15AP9, TMED10P1, AC006445.6, PGAM1P2, NPM1P43, RP11-672L10.5, RP11-157J24.1, RP6-29D12.3, RP11-96C23.12, RPL4P3, RP1-146I3.1, RP1-182O16.1, RPL10P1, RP11-295H24.3,
RP4-570O12.2, RP11-147K6.2, RP11-92C4.4, ANP32BP1, PRR13P4, CCT5P2, RP11-241F15.9, RP11-305L7.5, RP11-129H15.4, RP11-829H16.2, GAPDHP65, EEF1A1P27, RP11-343B5.1, CTB-85P21.1, ATP5MC1P6, RPS7P6, RP11-77P16.1, RPL24P4, PKMP2, RPL7P5, RPL17P20, RANP4, EEF1GP3, PEBP1P2, PSMA6P1,
RP11-57K17.1, CCT5P1, RP11-214N15.5, AC005795.1, RANP6, RP11-347C18.1, RANP3, AC092569.2, RP11-313E4.1, RP5-837J1.1, NUCKS1P1, TBCAP1, RP11-166J22.1, AC016716.1, ST13P18, NPM1P49, RP11-481K9.4, RP11-229A12.2, RPL30P14, TUBB4BP7, DPH3P1, PSMC1P10, RP4-580O19.2, RPL36AP6, HSPA8P14,
PCNPP3, WASF4P, AC111200.7, PDIA3P1, RP11-329A14.2, EIF3EP1, SUCLA2P3, PTMAP2, HNRNPA3P2, GAPDHP63, MRPL2P1, POTEKP, RAP1BP1, RPL5P29, RPL17P51, RPLP1P11, RP11-164H5.1, PFN1P11, RP11-369G6.2, ACTG1P21, RP11-956A19.1, TNPO1P3, RP11-161H23.10, ACTBL2, RP11-697N18.1,
RP11-958J22.2, RP11-185N2.1, RP11-543B16.2, TMPRSS13, UBBP3, RP3-467N11.2, TECRP2, RPSAP25, RP11-352B15.5, RPL7AP38, NPM1P8, AC099535.4, RP3-406A7.3, C1DP2, BTF3P9, RPL7AP66, HSP90B2P, RP11-286H14.4, RP13-75G22.1, HNRNPA1P18, RPL35P5, RPS17P2, SNRPGP8, CDV3P1, RP11-126D17.1,
ABHD17AP4, ELL2P1, RAP1AP, ANP32BP3, COX6CP16, RP11-524L6.2, RP11-385M4.2, CTD-2122P11.1, ALDOAP2, BTF3L4P3, AC009502.1, RP11-23F23.3, NF1P12, AC079305.5, EIF2S2P3, EIF5P1, RNF19BPY, OLA1P1, UBBP4, YWHABP1, RP11-351I24.3, RPS3AP22, RP11-51O6.1, RPS4XP3, RP11-396C23.3,
EIF4A1P10, ATP5F1BP1, RP11-467L13.4, SLC25A5P5, RP11-490K7.1, VTI1BP1, RP11-603K19.1, PROS2P, RIOK3P1, PAICSP2, RPL4P4, FTH1P5, RP11-471G13.2, RPSAP11, HNRNPA1P46, RP6-218J18.2, AC139143.2, RP11-30M20.1, API5P1, NUCLEOLINP2, RP11-252I13.1, UBBP1, RAD23BP2, RPS4XP10, AFG3L2P1,
CTD-2643K12.1, COP1P1, RP1-179P9.3, CTA-714B7.4, RP11-265B8.5, STK24P1, GAPDHP51, CTD-2538A21.1, MTRNR2L13, YWHAQP7, C1QBPP2, RP11-241J12.3, PTBP1P, BRAFP1, VDAC1P10, RP11-549B18.3, MSNP1, GAPDHP44, RP5-836E8.1, RP1-136J15.5, RP11-8J9.5, RP11-467N20.7, RP11-438L7.3, NDUFB9P2, RPS7P11,
RP11-804H8.5, TUBB8P6, HNRNPA1P43, PFN1P10, CHCHD3P1, LIPJ, ARL6IP1P1, SNAP23P1, CHCHD3P3, AC009413.2, RP11-123M21.2, RP11-440K22.1, SLC25A5P8, CFL1P4, RP11-1217F2.1, POTEJ, R3HDM2P2, SHC1P1, KB-1205A7.1, RP11-480I12.2, PKP4P1, RPL19P14, CTC-756D1.1, HMGB1P12, SDHDP2,
SRPK2P1, THAP12P6, RP11-154D3.1, RPL34P33, TTC4P1, EIF3LP3, SNRPCP8, EIF4A1P6, HSPA1L, RP11-344L21.1, RP11-680L20.1, FTH1P2, TOMM20P2, RP11-759L5.2, NACA3P, CHCHD4P4, RP4-800M22.1, RP11-367O10.1, RPL21P6, RP11-666O2.5, RP11-585F1.8, AC083862.6, PTGES3P1, CBX3P4, RPL7L1P12

Transcription factor: MBD2 (methyl-CpG binding domain protein 2)
